# Stem cell, Bone marrow, Glioblastoma

Organism: Homo sapiens
Source: CellMarker 2.0
Tissue: Bone marrow
Condition: Glioblastoma

Marker genes (1):
- SOX2 (SRY-box transcription factor 2): experiment (PMID 31938047)

Cell Ontology: CL:0000034
Papers: Activation of JNK and p38 MAPK Mediated by ZDHHC17 Drives Glioblastoma Multiforme Development and Malignant Progression. Theranostics 2020 (PMID 31938047)
